Organism: Homo sapiens
Source: Alliance of Genome Resources disease annotations
Evidence codes: IAGP association of genotype and phenotype; IEA electronic annotation

Associated genes (1):
- MCCC2 (methylcrotonyl-CoA carboxylase subunit 2): implicated via orthology, IEA based on Mccc2 (Dme) | implicated, IAGP

Disease: 3-methylcrotonyl-CoA carboxylase 2 deficiency
A 3-Methylcrotonyl-CoA carboxylase deficiency that has material basis in homozygous or compound heterozygous mutation in the gene encoding the beta subunit of 3-methylcrotonyl-CoA carboxylase on chromosome 5q13.
Identifier: DOID:0080580
Synonyms: 3 alpha methylcrotonyl-coa carboxylase 2 deficiency; 3 alpha methylcrotonylglycinuria 2; 3-methylcrotonylglycinuria II; MCC2D; MCC2 deficiency; MCCC2-RELATED DISORDER
Parent terms: is a 3-methylcrotonyl-CoA carboxylase deficiency
